# peptide binding

Organism: Danio rerio
Source: Gene Ontology annotations
Aspect: molecular function
Evidence codes: IDA direct assay

Binding to a peptide, an organic compound comprising two or more amino acids linked by peptide bonds.

Genes annotated directly (1):
- oprk1 (opioid receptor, kappa 1): enables, IDA PMID:16842913

Further genes annotated to more specific terms (37):
- sstr2a (somatostatin receptor 2a)
- npy8ar (neuropeptide Y receptor Y8a)
- zmp:0000001006 (zmp:0000001006)
- apba2a (amyloid beta precursor protein binding family A member 2a)
- b2m (beta-2-microglobulin)
- mhc2dbb (major histocompatibility complex class II DBB gene)
- apbb3 (amyloid beta precursor protein binding family B member 3)
- apbb2a (amyloid beta precursor protein binding family B member 2a)
- npy2r (neuropeptide Y receptor Y2)
- mhc2d4b (major histocompatibility complex class II d4b)
- pcsk1nl (proprotein convertase subtilisin/kexin type 1 inhibitor, like)
- mhc2d8.35b2 (major histocompatibility complex class II d8.35b2)
- oprm1 (opioid receptor, mu 1)
- mchr2b (melanin concentrating hormone receptor 2b)
- mhc2d8.46a (major histocompatibility complex class II d8.46a)
- mchr1a (melanin-concentrating hormone receptor 1a)
- oprd1a (opioid receptor, delta 1a)
- npbwr2a
- itgb2 (integrin subunit beta 2)
- mhc2dga (major histocompatibility complex class II DGA gene)
- mhc2dhb (major histocompatibility complex class II DHB gene)
- sstr3a (somatostatin receptor 3a)
- apba2b (amyloid beta precursor protein binding family A member 2b)
- apba1b (amyloid beta precursor protein binding family A member 1b)
- b2ml (beta-2-microglobulin, like)
- mchr1b (melanin-concentrating hormone receptor 1b)
- mhc2d8.35a1 (major histocompatibility complex class II d8.35a1)
- apba1a (amyloid beta precursor protein binding family A member 1a)
- marco (macrophage receptor with collagenous structure)
- apbb1 (amyloid beta precursor protein binding family B member 1)
- apbb2b (amyloid beta precursor protein binding family B member 2b)
- cmklr2 (chemerin chemokine-like receptor 2)
- mchr2a (melanin concentrating hormone receptor 2a)
- si:dkey-42l23.2 (si:dkey-42l23.2)
- npbwr2b (neuropeptides B/W receptor 2b)
- oprl1 (opiate receptor-like 1)
- npy2rl (neuropeptide Y receptor Y2, like)

Identifier: GO:0042277
Parent terms: is a binding
Child terms with annotated genes: amyloid-beta binding (11); peptide antigen binding (10); neuropeptide binding (16)
